Organism: Homo sapiens
Source: Enrichr library Virus-Host PPI P-HIPSTer 2020
Set type: human proteins that interact, or are predicted to interact, with a virus or viral protein
Resource: http://phipster.org/

Genes (20):
BAG3, STAT3, CTNNB1, YWHAE, YWHAQ, HSPA4, STAT1, YWHAZ, YWHAB, GRB2, ESR1, SRC, SFN, APP, YWHAG, YWHAH, EP300, BRCA1, UBC, ATM

Gene set: Human mastadenovirus C capsid protein precursor pIIIa (gene: L1)
